Organism: Homo sapiens
Source: Harmonizome dataset HPO Gene-Disease Associations
Set type: phenotype
Association: gene-phenotype associations by mapping disease genes to disease phenotypes
Measurement: association by data aggregation

Genes (7):
CHRNA1, CHRNB1, CHRND, CHRNE, COLQ, MUSK, RAPSN

Gene set: decreased size of nerve terminals
A reduction in the size of nerve terminals. (Human Phenotype Ontology, HP_0003443)
Link: http://compbio.charite.de/hpoweb/showterm?id=HP:0003443
